polyadenylated 25S rRNA absent from cell
Schizosaccharomyces pombe, PomBase single-locus phenotype annotations

A cell phenotype observed in the vegetative growth phase of the life cycle in which the amount of polyadenylated 25S rRNA measured in a cell is too low to detect.

Identifier: FYPO:0004679
Synonyms: polyadenylated 25S rRNA absent from cell during vegetative growth; polyadenylated 25S rRNA transcripts absent from cell during vegetative growth; undetectable polyadenylated 25S rRNA level during vegetative growth
Parent terms: is a RNA absent from cell during vegetative growth

Genes whose perturbation gives this phenotype (1):
- cid14 (TRAMP complex poly(A) polymerase subunit Cid14): cid14delta (deletion, gel electrophoresis) PMID:16478992; cid14-DADA (amino_acid_mutation, Not assayed or wild type, gel electrophoresis) PMID:16478992
